nicotine pharmacokinetics pathway
Homo sapiens, Rat Genome Database Pathway Ontology annotations

The pathway of processing - absorption, distribution, metabolism or elimination - of nicotine, an agonist of nicotinic acetylcholine receptors. Genetic variations can result in changes in the availability of the drug.

Identifier: PW:0001449
Parent terms: is a nicotine drug pathway
Evidence codes: EXP inferred from experiment

Genes annotated directly: EXP from SMPDB (9):
- FMO3 (flavin containing dimethylaniline monoxygenase 3)
- CYP2B6 (cytochrome P450 family 2 subfamily B member 6)
- CHRNA3 (cholinergic receptor nicotinic alpha 3 subunit)
- AOX1 (aldehyde oxidase 1)
- CHRNB2 (cholinergic receptor nicotinic beta 2 subunit)
- CYP2A6 (cytochrome P450 family 2 subfamily A member 6)
- UGT1A9 (UDP glucuronosyltransferase family 1 member A9)
- CHRNA4 (cholinergic receptor nicotinic alpha 4 subunit)
- UGT1A4 (UDP glucuronosyltransferase family 1 member A4)
